Gene set: Dendritic Cell Undefined Human
Species: Homo sapiens
Database: Enrichr library CellMarker 2024
Set type: marker genes of a cell type
Resource: http://bio-bigdata.hrbmu.edu.cn/CellMarker/

Genes (30):
ANPEP CD14 CD1C CD209 CD302 CD33 CD80 CD83 CD86 CLEC4C CLIP1 CR2 CST3 FCER1A FLT3 HLA-DRA IL6 IRF1 IRF7 IRF8 LAMP3 LYZ MRC1 PTPRC S100A1
SLAMF1 TLR7 TLR9 TNF TYROBP
